Organism: Candida albicans SC5314
Source: Gene Ontology annotations
Aspect: biological process
Evidence codes: IEA electronic annotation

Genes annotated directly (1):
- CDC14 (phosphoprotein phosphatase): acts upstream of or within, IEA

GO term: mitotic actomyosin contractile ring maturation
The cellular process in which the mitotic contractile ring cytokinetic ring attains its fully functional state.
Identifier: GO:1902406
Parent terms: is a actomyosin contractile ring maturation; is a mitotic cell cycle process; part of mitotic cytokinesis
